# Abnormal total B cell count

Organism: Homo sapiens
Source: Human Phenotype Ontology gene annotations

The absolute number of B cells in the blood, per microlitre is outside the limits of normal of the reference range for the appropriate sex and age-group.

Genes with this phenotype in their diseases (2):
- RAG1 (recombination activating 1): T-B-NK+  severe combined immunodeficiency due to complete RAG1/2 deficiency (ORPHA:331206, very frequent)
- RAG2 (recombination activating 2): T-B-NK+  severe combined immunodeficiency due to complete RAG1/2 deficiency (ORPHA:331206, very frequent)

Genes in whose patients this phenotype was looked for and not seen (16):
- ATM (ATM serine/threonine kinase): ataxia telangiectasia (OMIM:208900, 0/2)
- CARD9 (caspase recruitment domain family member 9): predisposition to invasive fungal disease due to CARD9 deficiency (OMIM:212050, 0/17)
- CBLB (Cbl proto-oncogene B): autoimmune disease, multisystem, infantile-onset, 3 (OMIM:620430, 0/3)
- CD19 (CD19 molecule): immunodeficiency, common variable, 3 (OMIM:613493, 0/4)
- CD3E (CD3 epsilon subunit of T-cell receptor complex): immunodeficiency 18 (OMIM:615615, 0/2)
- CD81 (CD81 molecule): immunodeficiency, common variable, 6 (OMIM:613496, 0/1)
- IL2RG (interleukin 2 receptor subunit gamma): combined T cell and B cell immunodeficiency (OMIM:312863, 0/1)
- IRAK4 (interleukin 1 receptor associated kinase 4): immunodeficiency 67 (OMIM:607676, 0/1)
- LAT (linker for activation of T cells): severe combined immunodeficiency due to LAT deficiency (OMIM:617514, 0/5)
- MAN2B2 (mannosidase alpha class 2B member 2): Congenital disorder of glycosylation, type 1EE (OMIM:621140, 0/1)
- MS4A1 (membrane spanning 4-domains A1): immunodeficiency, common variable, 5 (OMIM:613495, 0/1)
- POLD3 (DNA polymerase delta 3, accessory subunit): immunodeficiency 122 (OMIM:620869, 0/1)
- PTCRA : immunodeficiency 126, susceptibility to (OMIM:620931, 0/1)
- SH2D1A (SH2 domain containing 1A): X-linked lymphoproliferative disease due to SH2D1A deficiency (OMIM:308240, 0/7)
- XIAP (X-linked inhibitor of apoptosis): X-linked lymphoproliferative disease due to SH2D1A deficiency (OMIM:308240, 0/7)
- ZAP70 (zeta chain of T cell receptor associated protein kinase 70): combined immunodeficiency due to ZAP70 deficiency (OMIM:269840, 0/1)

Further genes annotated to more specific terms (76):
- IRF4 (interferon regulatory factor 4)
- COPZ1 (coat protein complex I subunit zeta 1)
- PIK3CD (phosphatidylinositol-4,5-bisphosphate 3-kinase catalytic subunit delta)
- DOCK8 (dedicator of cytokinesis 8)
- DCLRE1C (DNA cross-link repair 1C)
- SLC39A7 (solute carrier family 39 member 7)
- MYD88 (MYD88 innate immune signal transduction adaptor)
- IKZF3 (IKAROS family zinc finger 3)
- MYSM1 (Myb like, SWIRM and MPN domains 1)
- UNC119 (unc-119 lipid binding chaperone)
- ATP11A (ATPase phospholipid transporting 11A)
- SPI1 (Spi-1 proto-oncogene)
- FNIP1 (folliculin interacting protein 1)
- TLR8 (toll like receptor 8)
- IL27RA (interleukin 27 receptor subunit alpha)
- CARD11 (caspase recruitment domain family member 11)
- STAT1 (signal transducer and activator of transcription 1)
- FASLG (Fas ligand)
- TCF3 (transcription factor 3)
- COPG1 (coat protein complex I subunit gamma 1)
- SYK (spleen associated tyrosine kinase)
- FLT3LG (fms related receptor tyrosine kinase 3 ligand)
- PTCRA (pre T cell antigen receptor alpha)
- BTK (Bruton tyrosine kinase)
- RNU6ATAC (RNA, U6atac small nuclear)
- IVNS1ABP (influenza virus NS1A binding protein)
- NCKAP1L (NCK associated protein 1 like)
- RAC2 (Rac family small GTPase 2)
- MAP3K14 (mitogen-activated protein kinase kinase kinase 14)
- IGHM (immunoglobulin heavy constant mu)
- POLD1 (DNA polymerase delta 1, catalytic subunit)
- IKZF1 (IKAROS family zinc finger 1)
- TNFRSF9 (TNF receptor superfamily member 9)
- IL2RA (interleukin 2 receptor subunit alpha)
- GATA2 (GATA binding protein 2)
- ITPR3 (inositol 1,4,5-trisphosphate receptor type 3)
- B2M (beta-2-microglobulin)
- LYN (LYN proto-oncogene, Src family tyrosine kinase)
- ICOS (inducible T cell costimulator)
- PRKCD (protein kinase C delta)
- NFKBIA (NFKB inhibitor alpha)
- IGLL1 (immunoglobulin lambda like polypeptide 1)
- RIPK1 (receptor interacting serine/threonine kinase 1)
- CD40LG (CD40 ligand)
- CD79A (CD79a molecule)
- FCHO1 (FCH and mu domain containing endocytic adaptor 1)
- RFX5 (regulatory factor X5)
- NBN (nibrin)
- SASH3 (SAM and SH3 domain containing 3)
- POMP (proteasome maturation protein)
- TOP2B (DNA topoisomerase II beta)
- IKBKG (inhibitor of nuclear factor kappa B kinase regulatory subunit gamma)
- CASP10 (caspase 10)
- AK2 (adenylate kinase 2)
- PIK3R1 (phosphoinositide-3-kinase regulatory subunit 1)
- JAK3 (Janus kinase 3)
- PRKDC (protein kinase, DNA-activated, catalytic subunit)
- TRNT1 (tRNA nucleotidyl transferase 1)
- FAS (Fas cell surface death receptor)
- GFI1 (growth factor independent 1 transcriptional repressor)
- KNSTRN (kinetochore localized astrin (SPAG5) binding protein)
- ARHGEF1 (Rho guanine nucleotide exchange factor 1)
- NFKB2 (nuclear factor kappa B subunit 2)
- REL (REL proto-oncogene, NF-kB subunit)
- PTPRC (protein tyrosine phosphatase receptor type C)
- NHEJ1 (non-homologous end joining factor 1)
- PRIM1 (DNA primase subunit 1)
- ALG12 (ALG12 alpha-1,6-mannosyltransferase)
- LRBA (LPS responsive beige-like anchor protein)
- FLVCR1 (FLVCR choline and heme transporter 1)
- WDR1 (WD repeat domain 1)
- MCM10 (minichromosome maintenance 10 replication initiation factor)
- CD79B (CD79b molecule)
- DCLRE1B (DNA cross-link repair 1B)
- ZBTB24 (zinc finger and BTB domain containing 24)
- ADA (adenosine deaminase)

Identifier: HP:0010975
Synonyms: Abnormal B cell count; Abnormal number of B cells; Abnormal numbers of B cells; Abnormality of B cell count; Abnormality of B cell numbers
Parent terms: is a Abnormal B cell morphology; is a Abnormal lymphocyte count
Child terms with annotated genes: Increased total B cell count (12); Decreased total B cell count (62); Absent circulating B cells (11)
